urinary bladder cell line
Homo sapiens, Harmonizome dataset TISSUES Text-mining Tissue Protein Expression Evidence Scores

Set type: tissue
Association: protein-tissue associations from automated text-mining of biomedical literature
Measurement: association by text-mining

Genes (724):
HRAS, NBL1, CASP3, TP53, HEPACAM, AKT1, TMED5, BIRC5, CDH1, CDKN1A, CCND1, BAX, CCDC18, CDK2, MMP9, UPK1A, ELAVL3, DCAF11, CCNB1, ANXA5, GALNT1, LRIG3, CPSF2, CDC25C, CASP9,
HMGN2, IFNL2, UPK2, PODN, DNMT1, CDK4, CT47A9, EIF3G, FGF1, EGFR, TNFSF10, CPSF3, ANKRD11, XIAP, CDK1, MMP2, CDKN2A, PARP1, BCL2L1, CD6, UPK1B, FN1, BIRC7, PTGS2, TUG1,
DNA2, NAT1, IGKV3-20, MIR145, UCA1, SFI1, EVI5, UPK3B, COL18A1, CASP8, SOCS4, C1QTNF6, SOCS7, ERRFI1, CSF2, PXN, RNH1, STAT3, FZD8, IFNA6, GSTP1, MIR133B, MIR100, CD27, BCLAF1,
BCL2, HMGN5, CDKN1B, CDH2, CSTF2, CA6, IFI16, HYAL1, SRSF1, ANKRD6, GOLGA5, MTOR, CASP2, MCM2, ERBB2, ZHX2, NDRG1, WEE1, PRB2, SERTAD1, IDO1, DOCK1, CSF3R, IFNA1, DPPA4,
MCRIP2, PML, TNF, USP22, PCNA, MET, MED19, ILK, EIF3M, JUN, HSP90AA1, RGMA, CLINT1, MCM7, CHUK, HDAC9, PHLPP2, BRAP, XPO5, CKAP4, CFC1, CRK, UPK3A, KDM5B, IL2,
RB1, IL6, LYPD3, PTEN, AK3, TUBA1B, CPSF1, CDC6, GPC1, DNMT3B, FGFR2, SLC7A5, CEACAM1, SRC, TYMP, CRBN, MICB, HGF, TLR4, MTA1, SPAM1, AIFM1, DNMT3A, IK, ANXA8,
MAPK14, PPP1R13L, TNFRSF1A, FGFR1, MLH1, PPARG, TERT, MYL11, IL3, UNC5A, FOXQ1, PLCE1, DEFB1, RASSF1, ING4, HBEGF, SLC23A2, HSPA9, IL20RA, HBA1, ESR1, FGF2, CA9, CSF3, PDZD2,
HBA2, BMP10, ZBTB7A, FABP4, RBM3, KIR3DL1, KRT8, TMEM51, CDC7, SCIN, PPP3CA, DIABLO, PDPN, RAB25, SERPINB5, MORF4, CDK6, PLS3, B3GALNT1, MYL12B, NBN, TIMP1, HARS1, UBIAD1, CAT,
RPL5, IL1A, MIR19A, EIF2AK3, ABCG2, CD82, BNIP3, SAMM50, IL1B, FADD, IFNB1, MIR96, RALB, MCM5, MAP4K1, TIE1, BID, KRAS, CNTN2, MDM2, SCO2, IGF1R, SH3GL2, TGFBR3, MEFV,
HIF1A, MAD2L2, BTC, FAXDC2, RALGDS, COL5A1, SPR, PLAU, BRMS1, CCNH, MMP1, MAPK10, TPX2, BECN1, BRMS1L, CIRBP, AHRR, CD44, MZF1, KRT18, MIR214, CAV1, CNTN3, MALL, COL11A1,
RNF112, CTNNB1, ADORA2B, ESRRB, ZFX, FHIT, ICAM1, CASP7, NQO1, POR, MT3, IFNA2, SKP2, MYEOV, ZYX, F3, MUC7, CGB7, CGB5, TFPI, CGB3, CGB8, CTSB, CXCL8, NUMA1,
ART1, TIPARP, GSTM2, EREG, LUC7L3, KCNK10, NF2, PPM1D, MSN, HGS, CNOT1, F7, ARHGAP35, PLEKHB1, MAP2K3, HAT1, FGFR3, FNBP1, SAA4, POU6F1, EIF4EBP1, THBS1, PRAMEF12, IRF9, EOLA2,
STAM, DAPK1, ID1, PPARD, CD74, NPHS1, LOX, EFNA1, APAF1, ODF1, TSPO, FGA, ROCK1P1, DACH1, AKT3, HIPK2, RPE, CCL22, COX5A, NFKBIA, ROCK1, PLG, POU3F3, GPI, LRRC28,
VEGFA, SERPINB2, MANEA, NRG2, AREG, FOXG1, SLC27A3, FASLG, MIR10A, TACC3, HPGD, TNFRSF10B, TRIP10, HMBS, ABCB6, KRT10, HAS2, HAS1, ERV3-1, MYCN, SOD2, FOXO3, KDR, TYK2, UNC5B,
AMELY, AMELX, DNTT, NOS3, POU3F2, HNRNPAB, EPHA2, S100A11, ERCC4, NBPF8, NR2C2, DHCR24, VCAM1, VEGFC, LRRC4, SPG7, PODXL, OR2AG1, RPS24, SEPHS1, EPAS1, TFRC, KRT7, IL21, CPM,
PSMC6, HMGB1, CSK, HOXB2, TNFRSF10A, STK24, IGFBP7, ENTPD5, PTPRN2, FGF9, OCLN, DDX46, SPINK1, HNF4G, CEP43, CLEC3A, ABCF1, IL17F, DAG1, JUP, NR1I2, SELE, LTA, PTPRF, AP4M1,
CLEC2B, CLEC10A, PTPN13, DUSP1, GPX1, PRDX2, TRPV2, AMFR, PYM1, ALDH1A2, FLT4, DKK3, CASP10, PRIMA1, GPX4, FGF4, GPX5, XRCC6, LPO, EDN1, EVC, FLT1, ZNF175, REST, ERMAP,
ERBB4, KRT13, AQP7, LALBA, CHST7, BTG2, CYBB, GJB2, B4GALT5, SMARCAD1, CFLAR, SERPINE1, RPS6KB1, XPC, PTGER4, EDNRB, ATR, ATP5PF, SIRT1, TJP1, MIF, DNM2, STK26, PRKDC, ENTPD2,
RAPGEF1, TPBG, NCOR1, DDAH2, MYBL2, C4A, PTK2, SOCS3, CXCL10, EBAG9, SLC7A3, CD226, TRAPPC10, PLPP1, ITGA3, PLD2, YRDC, CDK5RAP3, FBLN1, HEMGN, CADM1, SPTA1, MRPL58, MBTPS1, CHST3,
EFNB1, NFKBIB, COL12A1, FUT1, TRAF2, HSPA8, CD33, CSF1, E2F3, USP9X, CMAHP, IGHV3-30, PRDX1, AHR, CX3CL1, SERF1A, SERF1B, PCSK9, ELP2, KLK2, ALB, CDC25B, KCNK9, ECE1, HAS3,
PPP2R2A, SLC7A2, CAMK2B, DROSHA, TRIM22, MAPK12, TBX3, SYMPK, DDX21, RAP2B, RAB1B, TCL1A, SAR1A, ARF3, ST8SIA6, CDK7, CRIM1, KNG1, RPL7A, MAGED1, CCL2, HMOX1, ADAM10, SORT1, NPM1,
CX3CR1, COL4A3, PPP1R12A, SERPINC1, DSP, PCDH1, DECR1, RALA, CRKL, NACA3P, CDH5, CDH13, CTTN, RASGRP2, RAC3, ABCC3, EDNRA, RAC1, HLA-DPB1, MCM8, CHST2, CAPNS1, MADD, LAIR2, GAPDH,
MARK3, MAP1LC3B, ANG, PTGIS, MT2A, ZNF85, DDOST, SLC7A7, PER3, OPHN1, S100A13, P2RY2, CXADR, NACA, GSR, CDC25A, DNAH8, TUBE1, SLC7A6, FSCN3, MARCKS, RUNX3, COL11A2, CYP1B1, PAK1,
SLC7A1, NFKBIE, FSCN2, AGER, CASK, SUCLG2, CD34, ESR2, TPM3, HMGA2, PRSS8, NDUFAB1, PLCB4, EPO, STK25, SEMA5A, ETS1, SLC7A4, ECE2, PSG5, RELN, GLO1, DCTN2, SMPD3, COL11A2P1,
F2, IGF2, SDC4, IL18, HADHA, BEND3, PROS1, RIPK3, ANLN, TNS1, CDC27, COL4A2, MAP4K4, LGR5, LAIR1, EGR1, CLU, PAX8, EZH2, MAPK8, PRCP, AR, EGFL7, SNAP91, CD109,
CNOT2, SFTPD, C1QB, GZMA, CLDN4, FPR1, KRT20, CD2, CD40LG, PGK1, CREG1, SMARCA4, ULBP2, EGLN2, BORA, ODC1, NPY1R, ARHGDIB, PDE9A, ATG5, ABCE1, MCM3, RND3, PHB2, MMP14,
CD1E, HADHB, PHLPP1, GIPR, AGPAT2, OAS1, LAMA5, CCN5, AKT2, IL4, PDGFB, GCH1, ENO1, PRKCA, YY1, GUSB, NEU3, TYR, HEATR6, ULBP1, ATG12, REG1A, ATP2A3, PGR, NOTO,
PMS1, IKBKB, PLA2G6, MRE11, TF, GIPC1, CKB, TNXB, CYP1A2, BMI1, MDK, EGLN3, GRB2, BRCA1, PF4, RFXANK, SELENOS, TNFSF15, ITGB3, PTPN1, PNMA1, NDRG2, VWF, MMP19, KLRC3,
SET, RNASEL, ZEB1, MPZ, ITM2B, AMER1, F10, PIK3CA, FYN, RASD1, VASP, TNXA, TIRAP, WNT6, PTPN3, RARB, FOXA1, MIR21, DICER1, TFCP2, SIRT2, CD68, FOXP3, HDAC4
